negative regulation of canonical Wnt signaling pathway (GO:0090090)
Danio rerio, FishEnrichr library GO Biological Process GeneRIF

Set type: genes linked to the term through PubMed papers that mention both

Genes (13):
ccr7, ctnnb1, dixdc1a, eaf1, eaf2, gsk3ba, hs2st1a, nkd1, ptk7b, slc35c1, wnt11, wnt4, wnt8a
